TG(18:3(6Z,9Z,12Z)/20:3n6/18:3(9Z,12Z,15Z))
Homo sapiens, Harmonizome dataset HMDB Metabolites of Enzymes

Link: http://www.hmdb.ca/metabolites/HMDB53104
Set type: metabolite
Association: protein-metabolite associations by manual literature curation
Measurement: association by literature curation

Genes (34):
LIPC LIPA APOB PNLIP CPT1B CD36 PNLIPRP2 PNPLA3 APOA1 APOA5 PLB1 CEL LIPG PNLIPRP1 APOE CPT2 MOGAT1 CES1 LIPE MTTP LIPF APOC3 DGAT2 P4HB MOGAT3
MGLL DGAT1 SLC27A1 CETP MOGAT2 CPT1A PNPLA4 APOA4 LPL
